Disease: retinal degeneration
Species: Drosophila melanogaster
Database: Alliance of Genome Resources disease annotations
Description: A retinal disease that is characterized by deterioration of the retina caused by the progressive and eventual death of the cells of the retina.
Identifier: DOID:8466
Synonyms: degeneration of retina; retina degeneration; retinal degenerations
Parent terms: is a retinal disease; is a eye degenerative disease
Child terms with annotated genes: Bietti crystalline corneoretinal dystrophy (21); infantile cerebellar-retinal degeneration (2); Senior-Loken syndrome 7 (1); enhanced S-cone syndrome (2); hereditary spastic paraplegia 15 (1); Sveinsson chorioretinal atrophy (1); pigmented paravenous chorioretinal atrophy (1); retinitis pigmentosa (121); macular degeneration (80); fundus dystrophy (152); Choroideremia (1)
Evidence codes: IEA electronic annotation

Associated genes (43):
- Acsl (Acyl-CoA synthetase long-chain): marker via orthology, IEA based on Acsl3 (Rno)
- Actbeta (Activin-beta): marker via orthology, IEA based on Inhba (Rno)
- AsnS (Asparagine synthetase): marker via orthology, IEA based on Asns (Rno)
- babo (baboon): marker via orthology, IEA based on Acvr1c (Rno)
- Cep290 (Centrosomal protein 290kDa): implicated via orthology, IEA based on cep290 (Dre)
- CG43366 (uncharacterized protein): implicated via orthology, IEA based on SERPINF1 (Hsa)
- D (Dichaete): marker via orthology, IEA based on Sox2 (Rno)
- daw (dawdle): marker via orthology, IEA based on Inhba (Rno)
- DCTN2-p50 (Dynactin 2, p50 subunit): implicated, CEA (P{lacW}DCTN2-p50<k16109>) PMID:26659849
- DJ-1alpha (DJ-1alpha): implicated via orthology, IEA based on park7 (Dre)
- dj-1beta (dj-1beta): implicated via orthology, IEA based on park7 (Dre)
- Dys (Dystrophin): marker via orthology, IEA based on Dmd (Rno)
- Elk (Eag-like K[+] channel): marker via orthology, IEA based on Kcnh8 (Rno)
- eys (eyes shut): implicated, CEA (eys<1>) PMID:24705015
- Gpxl (Glutathione peroxidase-like): marker via orthology, IEA based on Gpx4 (Rno)
- Gtpx (Glutathione peroxidase homolog with thioredoxin peroxidase activity): marker via orthology, IEA based on Gpx4 (Rno)
- HDAC4 (Histone deacetylase 4): implicated via orthology, IEA based on HDAC4 (Hsa)
- Hr96 (Hormone receptor-like in 96): marker via orthology, IEA based on Vdr (Rno)
- Irk3 (Inwardly rectifying potassium channel 3): marker via orthology, IEA based on Kcnj10 (Rno)
- kdn (knockdown): implicated, CEA (Cs1<16A>) PMID:26176594
- ldd (lipid droplet defective): implicated via orthology, IEA based on ABCA4 (Hsa)
- ninaE (neither inactivation nor afterpotential E): implicated, CEA (ninaE<D1>) PMID:21693198
- Nmnat (Nicotinamide mononucleotide adenylyltransferase): implicated via orthology, IEA based on Nmnat1 (Mmu)
- norpA (no receptor potential A): implicated, CEA (norpA<EE5>) PMID:22426392
- Nos (Nitric oxide synthase): implicated via orthology, IEA based on Nos3 (Rno)
- oc (ocelliless): implicated, CEA (oc<uvi>|M{UAS-CRX.I138fs48.FLAG}unspecified) PMID:22113834; CEA (oc<uvi>|M{UAS-CRX.E80A.FLAG}unspecified) PMID:22113834; CEA (oc<uvi>|M{UAS-CRX.K88N.FLAG}unspecified) PMID:22113834; 2 more | implicated via orthology, IEA based on CRX (Hsa)
- Oseg1 (Outer segment 1): implicated via orthology, IEA based on ift122 (Dre)
- Oseg2 (Outer segment 2): implicated via orthology, IEA based on Ift172 (Mmu)
- Pde6 (Phosphodiesterase 6): implicated via orthology, IEA based on Pde6b (Mmu)
- Pdha (Pyruvate dehydrogenase E1 alpha subunit): implicated, CEA (Pdha1<21A>) PMID:26176594
- Pkd2 (Polycystic kidney disease 2): implicated via orthology, IEA based on PKD2 (Hsa)
- porin (porin): implicated, CEA (P{lacW}porin<k05123>) PMID:26659849
- POSH (Plenty of SH3s): marker via orthology, IEA based on Sh3rf1 (Rno)
- prom (prominin): implicated, CEA (prom<1>) PMID:24705015
- Ptp69D (Protein tyrosine phosphatase 69D): marker via orthology, IEA based on Ptprc (Rno)
- Rab6 (Rab6): implicated, CEA (P{EP}Rab6<EP2397>) PMID:26659849
- roh (reduction of Rh1): implicated, CEA (P{EPgy2}roh<EY04039>) PMID:26659849
- Scox (Synthesis of cytochrome c oxidase): implicated, CEA (P{EPgy2}Scox<EY05333>) PMID:26659849
- sicily (severe impairment of CI with lengthened youth): implicated, CEA (sicily<7E>) PMID:26176594
- sn (singed): implicated via orthology, IEA based on Fscn2 (Mmu)
- Spn85F (Serpin 85F): implicated via orthology, IEA based on SERPINF1 (Hsa)
- Src42A (Src oncogene at 42A): marker via orthology, IEA based on Lck (Rno)
- Src64B (Src oncogene at 64B): marker via orthology, IEA based on Lck (Rno)

Further genes annotated to more specific terms (223):
Spn42Dd, CG45067, Best2, CG4960, Sod1, Cyp4d1, nec, Spn88Eb, Spn47C, cyst, Timp, Cyp4ac3, Cad86C, CG18605, Spn43Aa, Rrp4, Cyp4s3, Nek2, Nmdar2, CAH9, Hasp, Spn28B, InR, Prps, Elo68alpha,
CG45105, Cerk, Ca-alpha1D, CG3662, eg, Cyp4p3, U4-U6-60K, Xpd, Toll-9, l(2)efl, dnd, Hsp23, Cyp4ac1, CG10657, Hr51, Sema2a, Snmp1, Idh3g, CG34357, CG7560, Cln3, PIG-T, Ndae1, Tehao, mAcon1,
Bug22, Prp6, CG5921, Cyp4d2, HisT, CngB, BBS8, rdgB, CngA, cnc, Hex-t2, Spn42Dc, Elo68beta, Cralbp, Cad87A, fw, Hsp22, CG15111, crb, Hgsnat, Spn38F, Spn55B, Root, Spn28Dc, AdipoR,
Cyp4ae1, Best3, Rx, Sans, dpp, tra2, Tl, CG10907, Arl6, ck, Hsc70-1, HisRS, dap, Loxl2, Idh3b, TMEM216, Hsp67Bc, CG4461, MAPk-Ak2, CG1113, CG12531, Spn27A, Cad88C, Cc2d2a, Cyp4p2,
Best1, Meltrin, Cyp4ac2, mAcon2, Cib2, Cyp4d21, ninaB, CG1103, Pcyt1, Rep, Dhdds, ras, CG17841, Cyp4p1, Idh3a, Cyp4e3, Epg5, CG15208, Cyp4g1, Hex-A, CG4025, Spn88Ea, mt:ATPase6, Cyp4d20, Cyp4d8,
AnxB9, Cyp4d14, GstT3, kto, HtrA2, sd, Hsp26, Tsp33B, Spn28Da, uex, sws, CG9550, Ca-Ma2d, CG30495, Hex-t1, CG9701, stg1, krz, Cad74A, CG31637, CG7755, LpR2, Sptz, Prp8, Pvf1,
CG5958, Hsp67Ba, Brr2, GstT1, Syx1A, List, Rim, mt:ND4, CAH7, Spn31A, Prp16, TTLL5, Topors, Galphai, Prp31, Sod3, Cyp4aa1, Klp68D, ktub, Sirt1, Prp3, Klc, CG9095, CG14995, Snmp2,
CatB, dysc, CG13133, dare, Spn28F, btl, sima, Cyp4g15, unc-119, srl, Poc1, CG30491, CG2100, LpR1, rempA, ReepB, CG15923, alpha-Cat, GstT2, CG3842, GstT4, Cat, CG42366, Oseg6, Cyp4e2,
Pten, IFT43, CG1847, Spn53F, Pcyt2, Cln7, CG11760, Cyp4c3, Pvr, Hex-C, Sod2, tj, AIF, htl, TFAM, c12.2, Hsc70-4, ss, Cad99C, Prdm13, promL, Cyp4e1, CG13251
